# Ddit3 (DNA-damage inducible transcript 3)

Organism: Mus musculus
Source: RegNetwork

Targets (497):
1110020A21Rik 1600029I14Rik 1700120C14Rik 2310043L19Rik 2810408A11Rik 4930528P14Rik 4930567K20Rik 4931440P22Rik 4933439C10Rik 5730420D15Rik 6720468P15Rik A230070E04Rik A930004D18Rik Actc1dt Actrt2 Adar Adat1 Adm Adra1d AI197445 AI414108 Amigo1 Ank Anks1b Ap2s1
Apeh Arf4 Arhgef6 Arpp21 Asxl1 Atf3 Atf4 Atf6 Atf6b Atp5mc1 Atraid AU023871 B230319C09Rik B230323A14Rik Baalc Bag6 BC026585 BC048943 BC056474 Bcl11b Bcl2 Bdnf Bhlhe40 Bmf Brinp2
Btbd8 Cacnb4 Cactin Calcb Camkv Capza2 Casp12 Ccng2 Ccs Cct2 Cdh24 Cdipt Cebpa Cers2 Cfb Chaf1b Chmp1b Chrna7 Ciao2a Ciart Cic Cilp2 Clvs1 Commd9 Cox15
Cpeb4 Crebl2 Crp Ctnnbip1 Cyb561a3 Cyb5d1 Cyc1 Dbc1 Dbhos Dbp Ddx19b Dhx58 Dipk2a Dipk2b Dpp3 Dpys Drc3 Drc5 Dsg2 E230016M11Rik E2f4 Edem1 Eif2ak3 Eif4a1 Epc1
Eri3 Ern2 Ext1 Fads2 Fam78a Fancb Fbll1 Fes Fgf11 Fhod1 Foxg1 Foxp1 Foxp2 Foxp4 Frmd4a Fzd10 Fzd5 Gabarap Gadd45a Galnt16 Garre1 Gas5 Gba2 Gcn1 Gem
Gja10 Gm14169 Gm5464 Gnao1 Gpbp1l1 Gpr152 Grsf1 H3f3a Hectd3 Hmgn3 Hoxa10 Hoxa11 Hoxc12 Hoxc5 Hoxc8 Hspb9 Hspe1 Id2 Id3 Idh3g Ilk Impdh1 Ip6k2 Iqgap2 Irag1
Irf2bp1 Itsn1 Jdp2 Kcnc2 Kcnc3 Kcnd3 Kcnd3os Kcne5 Kcnn2 Kcnq5 Kctd21 Kctd9 Kdm3b Kirrel2 Klhl26 Krt35 Krt80 Lamc1 Lamc3 Lasp1 Lim2 Lipi Lix1l LOC629206 Lpp
Lurap1l Lyset Maf1 Maml3 Mapk11 Mapk12 Mapk13 Mapk14 Mdm2 Mecom Mideas Mir1224 Mir1892 Mir1893 Mir1905 Mir1928 Mir193 Mir1950 Mir1969 Mir196a-2 Mir1982 Mir207 Mir219a-1 Mir3082 Mir322
Mir327 Mir351 Mir378b Mir3970 Mir466g Mir466j Mir467a-10 Mir467a-3 Mir467a-6 Mir503 Mir5097 Mir5120 Mir5130 Mir542 Mir615 Mir6335 Mir6342 Mir6350 Mir6352 Mir6358 Mir6375 Mir6377 Mir6389 Mir6390 Mir6391
Mir6413 Mir6414 Mir681 Mir709 Mir759 Mir871 Mir882 Mllt10 mmu-let-7b-3p mmu-let-7b-5p mmu-let-7c-2-3p mmu-miR-107-3p mmu-miR-107-5p mmu-miR-1224-3p mmu-miR-1224-5p mmu-miR-126-3p mmu-miR-126-5p mmu-miR-133b-3p mmu-miR-133b-5p mmu-miR-138-2-3p mmu-miR-138-5p mmu-miR-149-3p mmu-miR-149-5p mmu-miR-183-3p mmu-miR-183-5p
mmu-miR-1843a-3p mmu-miR-1843a-5p mmu-miR-1935 mmu-miR-193a-3p mmu-miR-193a-5p mmu-miR-196a-2-3p mmu-miR-196a-5p mmu-miR-1982-5p mmu-miR-1982.1-3p mmu-miR-1982.2-3p mmu-miR-1b-3p mmu-miR-1b-5p mmu-miR-204-3p mmu-miR-204-5p mmu-miR-206-3p mmu-miR-206-5p mmu-miR-208b-3p mmu-miR-208b-5p mmu-miR-216a-3p mmu-miR-216a-5p mmu-miR-219-1-3p mmu-miR-219-2-3p mmu-miR-219-5p mmu-miR-21a-3p mmu-miR-21a-5p
mmu-miR-29a-3p mmu-miR-29a-5p mmu-miR-3060-3p mmu-miR-3060-5p mmu-miR-3061-3p mmu-miR-3061-5p mmu-miR-3079-3p mmu-miR-3079-5p mmu-miR-3082-3p mmu-miR-3082-5p mmu-miR-322-3p mmu-miR-322-5p mmu-miR-325-3p mmu-miR-325-5p mmu-miR-338-3p mmu-miR-338-5p mmu-miR-342-3p mmu-miR-342-5p mmu-miR-344b-3p mmu-miR-344b-5p mmu-miR-344g-3p mmu-miR-344g-5p mmu-miR-351-3p mmu-miR-351-5p mmu-miR-365-1-5p
mmu-miR-365-3p mmu-miR-374c-3p mmu-miR-374c-5p mmu-miR-375-3p mmu-miR-375-5p mmu-miR-384-3p mmu-miR-384-5p mmu-miR-489-3p mmu-miR-489-5p mmu-miR-503-3p mmu-miR-503-5p mmu-miR-5097 mmu-miR-5117-3p mmu-miR-5117-5p mmu-miR-542-3p mmu-miR-542-5p mmu-miR-5615-3p mmu-miR-5615-5p mmu-miR-5626-3p mmu-miR-5626-5p mmu-miR-615-3p mmu-miR-615-5p mmu-miR-653-3p mmu-miR-653-5p mmu-miR-6537-3p
mmu-miR-6537-5p mmu-miR-680 mmu-miR-708-3p mmu-miR-708-5p mmu-miR-770-3p mmu-miR-770-5p mmu-miR-871-3p mmu-miR-871-5p mmu-miR-876-3p mmu-miR-876-5p mmu-miR-96-3p mmu-miR-96-5p Morc2a Mrpl43 Mrps27 Mrps6 Mst1r Mthfd1l Mybpc3 Myf5 Myl1 Nfe2 Nfe2l2 Nfya Nfyc
Ngfr Nhlrc1 Niban2 Nip7 Nkx2-1 Nle1 Nova2 Nrbp2 Nuak1 Oaz1 Oaz1-ps Obi1 Olfm3 Or10j3 Or11q2 Or13c7 Or13c7d Or13c7e Or2b11 Or5m12 Or6ae1 Or8b4 Or8i2 Or9g4b Or9s13
Osbp Osgin1 Ovca2 P2ry4 Pacrg Pak5 Papss2 Pax7 Pde4b Pde6a Pdgfa Per1 Pip4k2b Pjvk Plcb3 Plod3 Plxnc1 Plxnd1 Pofut4 Ppfia3 Ppp1r14a Ppp2r2a Ppp3cb Prcd Prg2
Ptges3l Rassf9 Rbm4b Rbms2 Rbpms Rcn2 Rec8 Relch Rhbdl3 Ring1 Rnf214 Rnf220 Robo1 Rpia Rps2 Rps26 Rps27 Rps27rt Rps6ka2 Rptor Rsph9 Runx1t1 Rusc1 Sat2 Satb1
Saxo5 Sdk1 Sebox Selenoh Selenot Sephs1 Serbp1 Sin3a Slc1a2 Slc25a12 Slc5a3 Slc6a2 Slc7a11 Smarca2 Snora31 Snora64 Snord47 Socs5 Sox12 Spata46 Spatc1 Speg Ssr4 Stim1 Stk40
Stmn4 Stub1 Syce1l Syt6 Syt7 Sytl3 Taar3 Tbc1d24 Tceal1 Tdrd6 Teddm2 Tfap4 Tgm3 Thap3 Tk2 Tmem115 Tmem127 Tmem145 Tmtc2 Tnfrsf10b Tns1 Tpt1 Trib1 Trib3 Tsc2
Txnip Uckl1 Ucp1 Unc13d Usp19 Vars2 Vat1l Vps53 Vtn Wdr6 Wrnip1 Xbp1 Ywhaq Zbtb38 Zbtb9 Zcchc2 Zdhhc22 Zeb2 Zfp219 Zfp277 Zfp385b Zp3
